Gene list: Fetal Development-L1-Bipolar Cells
Species: Homo sapiens
Database: Enrichr library Azimuth 2023
Set type: marker genes of a cell type
Resource: https://azimuth.hubmapconsortium.org/

Genes (9):
- TAFA4 (TAFA chemokine like family member 4)
- TRPC7 (transient receptor potential cation channel subfamily C member 7)
- ZNF385B (zinc finger protein 385B)
- SLC1A7 (solute carrier family 1 member 7)
- ZPBP (zona pellucida binding protein)
- VSX2 (visual system homeobox 2)
- FSTL5 (follistatin like 5)
- CA10 (carbonic anhydrase 10 (inactive))
- ZNF804B (zinc finger protein 804B)
